glycine import into mitochondrion
Rattus norvegicus, Gene Ontology annotations

The process in which glycine is transported from the cytosol into the mitochondrial matrix.

Identifier: GO:1904983
Synonyms: transmembrane glycine transport from cytosol to mitochondrion
Parent terms: is a amino acid transmembrane transport; is a glycine transport; is a import into the mitochondrion; is a carboxylic acid transmembrane transport
Aspect: biological process
Evidence codes: IBA biological aspect of ancestor; IEA electronic annotation; ISO sequence orthology

Genes annotated directly (1):
- Slc25a38 (solute carrier family 25, member 38): involved in, IEA; IBA; ISO
